# TG(20:1(11Z)/18:4(6Z,9Z,12Z,15Z)/22:2(13Z,16Z))

Organism: Homo sapiens
Source: Harmonizome dataset HMDB Metabolites of Enzymes
Set type: metabolite
Association: protein-metabolite associations by manual literature curation
Measurement: association by literature curation

Genes (34):
- DGAT2 (diacylglycerol O-acyltransferase 2)
- APOB (apolipoprotein B)
- DGAT1 (diacylglycerol O-acyltransferase 1)
- APOA1 (apolipoprotein A1)
- CPT1B (carnitine palmitoyltransferase 1B)
- CETP (cholesteryl ester transfer protein)
- LIPE (lipase E, hormone sensitive type)
- CEL (carboxyl ester lipase)
- CD36 (CD36 molecule (CD36 blood group))
- MOGAT3 (monoacylglycerol O-acyltransferase 3)
- APOA4 (apolipoprotein A4)
- CPT1A (carnitine palmitoyltransferase 1A)
- APOC3 (apolipoprotein C3)
- MGLL (monoglyceride lipase)
- APOA5 (apolipoprotein A5)
- SLC27A1 (solute carrier family 27 member 1)
- MOGAT2 (monoacylglycerol O-acyltransferase 2)
- PNPLA4 (patatin like domain 4, phospholipase and triacylglycerol lipase)
- APOE (apolipoprotein E)
- LIPF (lipase F, gastric type)
- PNLIPRP2 (pancreatic lipase related protein 2 (gene/pseudogene))
- LIPG (lipase G, endothelial type)
- PNLIPRP1 (pancreatic lipase related protein 1)
- PNLIP (pancreatic lipase)
- LPL (lipoprotein lipase)
- LIPA (lipase A, lysosomal acid type)
- MTTP (microsomal triglyceride transfer protein)
- P4HB (prolyl 4-hydroxylase subunit beta)
- PLB1 (phospholipase B1)
- CPT2 (carnitine palmitoyltransferase 2)
- LIPC (lipase C, hepatic type)
- CES1 (carboxylesterase 1)
- MOGAT1 (monoacylglycerol O-acyltransferase 1)
- PNPLA3 (patatin like domain 3, 1-acylglycerol-3-phosphate O-acyltransferase)

Link: http://www.hmdb.ca/metabolites/HMDB50765
